# Harderian gland hypertrophy

Organism: Mus musculus
Source: Mouse Genome Informatics, Mammalian Phenotype annotations of single-gene genotypes

increase in the bulk size, due to cell enlargement, of the sebaceous gland that is located behind the eyeball and excretes fluid that facilitates movement of the nictitating membrane

Genes whose perturbation gives this phenotype (2):
- Fign (fidgetin): Fign<fi>/Fign<fi>
- Vsx2 (visual system homeobox 2): Vsx2<or>/Vsx2<or> PMID:13994395

Identifier: MP:0013447
Synonyms: hypertrophic Harderian gland
Parent terms: is a enlarged Harderian gland
